microRNA set: detection of UV (GO:0009589)
Species: Mus musculus
Database: miEAA, GO Annotations indirect mature

microRNAs (18):
- mmu-miR-122-5p
- mmu-miR-297b-3p
- mmu-miR-329-3p
- mmu-miR-362-3p
- mmu-miR-466a-3p
- mmu-miR-466d-3p
- mmu-miR-466d-5p
- mmu-miR-466e-3p
- mmu-miR-466f-3p
- mmu-miR-466i-3p
- mmu-miR-466i-5p
- mmu-miR-466k
- mmu-miR-466l-5p
- mmu-miR-466n-3p
- mmu-miR-467f
- mmu-miR-467g
- mmu-miR-669f-3p
- mmu-miR-669m-3p
